Kinase: LMTK2 (lemur tail kinase 2)
Species: Homo sapiens
Database: KEA3, STRING library
Content: functional partners from STRING

Associated proteins (278):
RAB42, NDEL1, BRCA1, PTEN, NDE1, MUC1, PDLIM5, MINPP1, STYK1, BRCA2, ETV1, KLC2, H4C13, TET2, H4C15, MAD1L1, RFX6, CLDN10, TOM1, MYO5A, CATSPER3, VPS26C, PCSK7, BLMH, TGOLN2,
TAX1BP1, RAB11A, HOXB13, BMP5, SBK1, CHIC1, NGF, RYK, TSPAN31, RAB17, SLC9A8, BIK, TYRO3, PPP1R14A, CFTR, POR, A1BG-AS1, TFRC, H4C1, DDR2, UBR4, VPS26A, HTT, KLC1, MSR1,
PCSK5, CDH13, SYNJ1, UBE2D3, PACSIN2, RAB11FIP1, GAN, H4C5, TIE1, NUDT11, OXR1, ASTN1, TOLLIP, EEA1, ITPKA, SBK3, LMTK1, CTBP2, SRD5A2, INSRR, IL16, SLC25A37, AK4, LRCH1, IKBKB,
CLEC4D, PPP1CA, CHMP2B, MYO1C, IPMK, ZDHHC18, TSLIG3C, CDH20, EEFSEC, JAZF1, AZGP1, IRX4, RAB14, CHEK2, KLKB1, IL12A, RAPGEF3, MEP1A, RAB5A, FREM1, LDAH, H4C16, EPHA2, RGS19, UBE2D2,
MCF2L2, SIK3, KIF16B, SCNN1B, AK3, SNX4, EHBP1, USP22, NFYB, SNX15, H4C8, PPM1G, TOP1, SCAF1, CDH19, ZNF652, MSMB, LIME1, CDH4, RORA, STK32C, CYP3A4, LRATD2, CD82, KCNK9,
ITGA6, SPIRE1, THADA, ATP2B3, ADCY2, NKX3-1, TMX2, CAMK2D, CDKN1B, IFI30, GIPC1, MYOM3, CPNE3, CD37, TRIP6, TNRC6B, CDH7, SP9, SLC45A3, ZFHX3, CCHCR1, CHUK, ZBTB38, NEUROD4, FNDC3A,
CDKN1A, BICD2, SDR9C7, MLPH, NSMCE2, PRKAR1B, RNASEL, DLG1, SUZ12, REPIN1, GGCX, PTPN4, NEK8, MST1R, NHLH2, H4C3, ROS1, PNCK, TTLL1, KLF6, AKT1, CNTN5, AMPH, FHIP1A, PPP1CB,
CALCOCO2, STAT3, H4C2, MAP6, PPP2R5C, MRM2, SARDH, KLK2, CDK5, SLC22A3, H4C12, MYEOV, SBK2, SAMHD1, ADCY9, CDKN2B, CASK, TBCE, LMTK3, SNX8, H4C9, CNGB3, KLK3, MPP1, TOM1L2,
TRAK1, MRPL17, BICD1, APPL1, C1orf198, FOXP4, MRM1, RAPGEF6, ZDHHC17, INSR, F8A2, NCOA4, GNMT, MYO6, PRKAR2A, TACC2, PMVK, LAMB4, DGKZ, H4C6, SLC34A2, SACK1F, GPATCH2L, HNF1B, DYNC1H1,
KLK15, H4C4, MAPK1, CDK5RAP1, NPL, YIF1B, SERPINB5, TP53, PCSK1, MXI1, GATAD2B, TLN2, PPP1R2, APBB2, MYC, MAPK3, PRKAR1A, VGLL3, MYO3A, PLXNB1, ZDHHC5, CDK5R1, TMPRSS2, HPN, MYO1B,
PTPRM, OPTN, TNFSF11, TFF1, SLC9A6, CHIC2, RPS15A, DOCK2, LARGE2, H4C11, HCN1, HNRNPA2B1, AR, OR7D2, COASY, C1QL3, ADRM1, PCSK9, FGFR2, DOCK7, KLC3, ELAC2, EHD3, PPP1CC, DAB2,
H4C14, AMACR, PMEPA1
